Organism: Homo sapiens
Source: Harmonizome dataset COSMIC Cell Line Gene CNV Profiles
Set type: cell line
Association: gene-cell line associations by copy number variation of gene across cell lines
Measurement: copy number variation by microarray

High copy number (259):
MGAT4C, OLFM3, DNAJA1P5, CCN1, VAV3, BCL10, LOC100129138, MIR4423, ATP1A1, ZNF326, ZNHIT6, DNAI3, LOC646626, C1orf52, MCOLN3, HAO2, MIR320B1, DDAH1, BRDT, LPAR3, MIR1296, ACTG1P4, MIR548AV, RTKN2, VANGL1,
NGF, SLC22A15, ODF2L, RBMXL1, SYDE2, GEMIN8P4, TMEM26, ARID5B, C1orf146, RNPC3, GFI1, EPHX4, NRBF2, LMO4, JMJD1C, NTNG1, GLMN, ABCD3, CLCA4, CLCA1, CLCA2, LRRC8D, LRRC8B, MCOLN2, RPAP2,
CASQ2, KYAT3, PRMT6, F3, SH3GLB1, GDAP2, LRRC8C-DT, GTF2B, GBP6, GBP1, GBP1P1, COL24A1, NHLH2, WDR3, HS2ST1, CABCOCO1, BTBD8, LRRC8C, CLCA3P, GBP3, SELENOF, SPAG17, S1PR1, SYT6, AMY2B,
COL11A1, GBP4, SLC30A7, EVI5, DNTTIP2, SLC44A3, PKN2, GBP7, CNN3, SNX7, DNASE2B, GBP5, TTLL7, GBP2, TBX15, RWDD3, TSHB, LOC729987, SAMD13, TLCD4, PLPPR5, SNORD21, DIPK1A, CTBS, LOC100129620,
TGFBR3, GPR88, GCLM, LINC01555, LOC729970, LOC729930, MIR760, TRIM33, ADO, TSPAN2, RPF1, MIR2682, CDC7, CDC14A, DPH5, SNORA66, VCAM1, TLCD4-RWDD3, RPL5, EGR2, MIR137, SPATA1, ALG14, WARS2, EXTL2,
MAB21L3, FLJ31662, SSX2IP, ABCA4, UOX, GNG5, ZNF365, HFM1, SYCP1, NRAS, TMED5, AP4B1-AS1, ARHGAP29, PTBP2, CCDC18, BCAR3, BARHL2, CSDE1, RSBN1, PLPPR4, LOC100131564, BCAS2, OLFML3, AP4B1, LOC100129046,
PHTF1, MIG7, BCL2L15, AMPD1, MAGI3, FNBP1L, DCLRE1B, PTPN22, SIKE1, MTF2, ZNF644, DR1, DENND2C, HIPK1, DPYD-AS1, RNU6-31P, CBLN4, MIR4756, CYP24A1, PFDN4, SUMO1P1, ZNF217, BCAS1, SEC16B, ADAMTS18,
MIR4719, CD58, IGSF3, AMY2A, AMY1A, CNTNAP4, MIR137HG, PRKACB, DPYD, ALG10, SLCO1B3, FGD4, SLCO1B7, SLCO1B1, IAPP, H3-5, RNU6-78P, RECQL, PYROXD1, RESF1, GOLT1B, SLCO1A2, SYT10, DENND5B-AS1, PKP2,
ETFBKMT, GYS2, DNM1L, AMN1, LDHB, DENND5B, DDX11, YARS2, TSPAN11, DDX11-AS1, BICD1, TMTC1, FLJ13224, KCNJ8, LINC00941, SINHCAF, OVOS2P, SNORA75, OVCH1-AS1, OVCH1, IPO8, ERGIC2, FAR2, CAPRIN2, ST8SIA1,
CMAS, ABCC9, MRPS35, CCDC91, KLHL42, MANSC4, REP15, ETNK1, C2CD5, PPFIBP1, PTHLH, SMCO2, C12orf71, BMAL2, TM7SF3, MED21, FGFR1OP2, STK38L, BHLHE41, INTS13, MIR920, RASSF8, RASSF8-AS1, MIR4302, SSPN,
ITPR2, LINC00477, SOX5, BCAT1, LINC02909, IRAG2, ETFRF1, DNAI7, KRAS

Low copy number (44):
SNX24 PPIC ZNF681 RPSA2 HAVCR1P1 ZNF675 ZNF726 ZNF724 ZNF729 ZNF98 ZNF91 ZNF208 ZNF676 ZNF257 ZNF254 ZNF492 ZNF728 ZNF730 ZNF99 PDE4D MIR4473 ZNF737 MLLT3 ZNF826P FOCAD
HACD4 IFNB1 IFNW1 IFNA21 IFNA4 IFNA17 IFNA16 IFNA7 IFNA14 IFNA10 IFNA22P IFNA5 KLHL9 IFNA6 IFNA13 IFNA2 IFNA8 IFNA1 IFNE

Set: NCI-H838
